Lung transplant rejection_Lung Tissue_GSE2018
Homo sapiens, Harmonizome dataset GEO Signatures of Differentially Expressed Genes for Diseases

Study: GSE2018
Link: http://www.ncbi.nlm.nih.gov/geo/query/acc.cgi?acc=GSE2018
Set type: disease perturbation
Association: gene-disease associations by differential expression of gene following disease perturbation
Measurement: gene expression by microarray

Increased expression (300):
RPS3A, CRLF3, RPL7A, ATXN10, ZNF207, KARS1, RPL13A, RPS7, RBMX, GOLGA7, LRBA, G3BP1, FOXJ3, RBM39, TM2D3, CNOT1, RPLP1, CTDSP2, JAK1, NOL11, MOB1A, PRDM10, SEC16A, KDM5B, STK17B,
RPL12, ATP8A1, CLIC1, SEPTIN6, RPL30, OGA, BMP4, RPL41, GIMAP5, SEPTIN7, MYNN, CRNKL1, USP9X, TMPO, RPS29, EEF1B2, NHERF1, USP15, SLC35E2A, GOLGA5, RPL32, TOR1AIP1, OGT, XBP1, RPS11,
FBL, YARS1, RPL15, MXI1, METTL18, NACA, ABCC1, RPL36A, SFPQ, ZNF710, TMEM50B, ARL5A, SFT2D2, RPS13, RPS16, ALG6, XPO4, CD200, TNFSF9, ARHGEF6, DDX3X, RPL24, TGDS, VPS13C, RPLP0,
GALNT1, FAM124B, PUM3, WDR82, PRKCQ, HECA, PDK1, RPS27, PPA1, PLCL2, RPL27, TRAPPC4, BMP8A, OFD1, ASGR2, RPL3, SCAPER, PUM2, CCDC25, LBH, SNRK, DIO2, ODC1, RPS23, KIF2A,
INTS11, BFAR, TDG, GLS, MEST, RPL13, MATR3, PIGCP1, RAB27A, PMS2P3, MIS18A, CSNK1G1, PKNOX1, DORIP1, IFNG, ARTN, ACTR5, RFC1, PLCB2, HRH4, MR1, CEP68, RAD1, MYCBP2, WASHC2A,
RPS3, RTRAF, RPL36, THUMPD2, TUG1, STRAP, BPTF, PLEKHF1, CARD8, RPA2, FUBP1, SGCD, RPS20, SMARCC1, EIF3E, POLR2G, RPSA, PNISR, YWHAZ, FAM120A, GMCL1, RAB5B, ADH5, SIDT1, DACT1,
NAGK, UBE2B, GIN1, ACOX1, ST6GAL1, RPL5, CD93, STK17A, PHB2, GTPBP8, DPH5, PRUNE1, PTDSS1, ZNF410, CCNI, ACSL6, PIGG, GAPVD1, AP1S2, RPL22, ATP2A2, SPTBN1, SLC5A3, P2RY2, HBP1,
TOP1, HLA-A, ARK2N, LY9, ADD3, FHIT, SCYL3, RPL23A, WBP1L, NPM1, IRF9, ZNF516, RPL9, ZBTB5, ANKRD46, BCKDHB, GIMAP4, PGAM1, CLEC2D, USP16, XRCC5, FRYL, CCNT2, KLHL20, POLB,
RPL31, CTPS2, PDE4D, PREPL, CBR4, ARFGEF1, YOD1, SDHD, CHD1, WWP1, ZDHHC14, TRA2B, PLCG2, UBE2J1, PDP1, UBXN2A, RPL6, DLEU1, CLCN5, CYFIP1, ABCF1, SPCS3, ANAPC5, EDC3, TBC1D2B,
CLOCK, NCK2, EDA, DBT, SOS1, FBXO9, PCDHA3, MORC2, STAT4, EXOSC2, AMMECR1, CLP1, GNB5, FAM13A, ANKRA2, DCUN1D2, C1QL1, UBA52, CHST2, DNAJB9, CYP1B1, CNNM3, CHMP1B, ZNF76, POM121,
IGKV1-5, TASP1, ADSS2, NFIB, CASP2, KIAA0040, MMP11, TMEM268, MED20, ARHGAP12, EIF3L, CDKN2A, ZEB2, RPL19, NCOR1, ZNF335, COX7A2P2, IKZF1, ARHGAP15, CRELD2, PCDHGA9, XPO1, ATP1A2, LAPTM4B, SPRR1A,
SERBP1, SMPD1, RPL37, PPP1R9A, PLCXD1, ZNF839, FAM216A, SYNRG, UBE2D2, MDH2, IMPDH2, RPS25, SPCS2, SSR2, ATP11B, WIPF1, IMP3, CDC14A, ARID3B, FBXO46, NPAT, MAT2B, GPATCH2L, CD4, PIK3R1

Decreased expression (300):
OCEL1, CTNNA1, CSH1, PARP2, S100A13, PGK1, ALOX5AP, HTATIP2, MFAP1, VWA8, VIM, CCDC86, TTC23, UBE2A, BLCAP, NCOA6, COPS7A, ANXA2, VDR, ARHGEF28, LIMA1, MAPKAPK5, GSTM4, SNRNP40, CTNNBL1,
INF2, MAML1, VDAC3, RHOA, RCE1, SDCBP, LSM4, GPR107, ADORA1, CGRRF1, ARHGDIB, TMEM63A, ISCA1, ABCG1, GGH, MAN2A2, HYPK, ARPC2, MAP3K7, SKP1, GTF2E2, APLP2, PRDM4, GPR153, GSTO1,
TFB1M, HSPA1A, MED13, CD52, HDLBP, BECN1, MLX, FABP4, CKS1B, RAB5IF, ZDHHC6, S100A11, PRDX1, SMARCB1, P4HA2, CD63, WDR19, FBXW10B, PTPRO, NDUFC2, LASP1, CHMP2B, TREX2, TRIM32, HSD17B14,
NUP107, TULP4, DNAJC4, ACTR1A, AOC2, YWHAH, TPI1, TOMM40, RNF146, SRPRB, YWHAE, ANXA5, AKAP3, FAM53B, SPN, LCMT1, APOL5, S100A4, RAB31, VAMP8, RTN4, TMPRSS11D, SAE1, TRIT1, SORBS3,
ACTB, TRIM44, ANXA2P2, CTSF, EIF4H, CD74, RGS19, ATP5MC3, RTF1, YWHAB, SH3GLB1, BCS1L, PSMA6, IKZF4, NDUFA9, MGMT, LGALS3, HMGN2, MRPL15, BTK, AGRN, TUBB6, TRMT5, C1QA, NBAS,
PGD, CHRNA5, UBB, SLC11A1, TXN, SRRM2, TTF1, DBF4, DEDD, CFL1, BMS1, MAP4, PICALM, SRSF9, PPP2R5B, TRAM2, PGM1, CD58, IMMT, RPP38, PITPNB, HR, CAPN2, PDX1, POP4,
RIN3, CDK4, BCORL1, NCF4, TREM1, THOC2, PLPBP, MYL6, CEP250, INHBC, PSMC3IP, MPST, S100A6, OASL, ZWINT, LRRC41, PPP6C, ASL, KPTN, ST7, PPP2R3A, LIMS2, TAF5L, ACAA1, STX12,
HCFC1R1, CCNH, KLK8, KATNA1, MAN2B2, CDKN3, TRAPPC10, TAOK3, CDK5RAP1, MORC4, FTSJ3, HNMT, SAFB2, RRM1, NSMCE4A, CES2, ATP5F1A, LSG1, MRPL18, FASN, NDUFAF1, DNAJA1, FLRT2, GNPAT, ITGB3BP,
PSMD1, TMEM62, GNA11, TUBA1B, PWP1, GRIN1, RUFY2, RGS12, RNF130, PTGES3, VGLL4, SCPEP1, VRK2, CRYBG3, MNT, HLA-DRA, CSE1L, DALRD3, PHLDA3, SP140, GOLGB1, ABCG2, DDX56, KHSRP, H2AZ1,
PTPRM, TMBIM1, ITGB8, SP100, HADH, OSBPL10, TUBA1C, HSPD1, ITPKA, SLC4A1AP, ADH7, HEBP1, AACS, SEM1, COL9A2, C1QB, RPP25, CREG1, USP22, PROSER1, TIAL1, TPK1, COMMD9, MED15, STAC,
TBC1D9, POLR3K, INPP5A, RPL26L1, PTTG1, DCAF8, TRIP13, ERBB4, PAFAH2, MORF4L2, SERPINA1, ATP6V1F, NLRP1, DRC3, HADHB, ADORA2B, FTH1, MIIP, TTC19, CIB1, SCMH1, SUGP2, DSTNP2, RMC1, UBE2C,
ZNF195, RPA3, PSME2, CRYBB3, ATP5IF1, NDUFA1, MYO1A, ATP6V1D, GYPB, ONECUT2, UBE2L3, BCAS2, NUBP1, SPG21, IQCB1, SAMM50, CAMSAP1, ARHGEF11, NDUFB11, AKAP1, IFI30, GGA2, NIT2, XRCC1, RNASEH2A
